Organism: Aspergillus nidulans FGSC A4
Source: Gene Ontology annotations
Aspect: biological process
Evidence codes: IMP mutant phenotype

Genes annotated directly (4):
- ANIA_01303 (protein scfA): acts upstream of or within, IMP PMID:16682457
- echA (enoyl-CoA hydratase echA): acts upstream of or within, IMP PMID:15554960
- farA (protein farA): acts upstream of or within, IMP PMID:16682457
- farB1 (protein farB): acts upstream of or within, IMP PMID:16682457

Further genes annotated to more specific terms (6):
ANIA_03880, ANIA_06639, ANIA_09162, coaT, mclA, mcsA

GO term: short-chain fatty acid catabolic process
The chemical reactions and pathways resulting in the breakdown of a short-chain fatty acid. A short-chain fatty acid has an aliphatic tail containing fewer than 6 carbons.
Identifier: GO:0019626
Synonyms: short-chain fatty acid breakdown; short-chain fatty acid catabolism; short-chain fatty acid degradation
Parent terms: is a fatty acid catabolic process; is a short-chain fatty acid metabolic process
Child terms with annotated genes: propionate catabolic process (4); butyrate catabolic process (2)
